Organism: Homo sapiens
Source: Harmonizome dataset TargetScan Predicted Nonconserved microRNA Targets
Set type: microRNA
Association: target gene-microRNA associations predicted using nonconserved miRNA seed sequences
Measurement: association by computational motif search

Genes (669):
BCAT1, TMED4, MOCS2, SDF2, KPRP, DEFA5, FCRL3, CD1D, EDA2R, TRPM3, PTGDR2, ZDHHC2, LYN, CDH23, PCP4, SHROOM3, GNRHR, FBXL17, NSD2, MRPL34, ZNF662, ATP10D, BTLA, ZNF473, CHMP7,
SMCHD1, GATC, PREPL, MS4A2, RNF180, FANCD2OS, SLC17A2, RNASEH2B, KRTAP22-2, PSMC5, DAP, FAM151B, RNASE9, NPL, CD209, PLCD4, TMEM116, ZCCHC12, ASB2, RAE1, ZNF586, KDM3B, DGKB, NPHS2, RNASE2,
NBN, ALDH9A1, CDH1, SPACA4, LOC100506422, AGFG1, TMEM182, REG1A, DRC8, MRPS21, ATXN1, JAGN1, GPX6, STAM, FAM184A, RAB33B, TMEM165, ZNF75A, LRIT1, KRT2, PALM2AKAP2, CPNE6, NDRG3, S100A2, CXCR4,
ADH4, DUOX2, FAM163B, ZNF665, LRRFIP1, PLN, RPS24, DDX18, TMEM139, SSX1, SMPDL3B, ZNF687, FIZ1, FADD, SH3BGR, ADRA1A, MON1B, SNRPG, MICAL3, NCAPG, TRAPPC13, MRPS23, BCAS4, FAM186B, F13A1,
CLEC4M, SPATA2, NCAPH, PLA2G4C, TMEM141, SIX1, MSL3, FXYD4, ELMOD3, ZFR2, TBX19, ETV6, PMF1, MCCC1, MXRA5, KALRN, CLLU1, KNG1, ABCA3, KAT6A, GCKR, SIMC1, TTC3, DIRC1, GOLGB1,
ACTBL2, TSHZ1, RILPL1, RHOA, TRIM44, SNRPGP15, MYO16, LRRK2, TBC1D30, DDX41, FJX1, RHOT1, DHFR2, ZNF469, B3GAT1, PBOV1, EPB41L5, HCCS, POLG2, SLC30A3, CLBA1, RAB40B, POSTN, C2orf68, ABCG1,
NYNRIN, RSU1, SSTR2, CEP104, LTF, SSX4, FBXO48, LRRC38, POT1, ZC3H11A, SETD5, SSX7, GPR84, IL18BP, TBL2, C8orf88, SSX4B, MEAK7, UBXN10, PRMT6, FANCA, SF1, UMPS, GNE, SFT2D3,
EPHA4, RHOU, LDLR, ARSA, NEK6, CCBE1, PJA2, SEZ6L2, LILRA6, TMEM250, MLLT3, TSPAN31, SLC2A13, LCOR, PIAS3, LCK, CAPZB, DNAJB6, PPP2R1B, FMN1, CACNB1, PABPC4L, AFAP1L2, SLC29A1, GINS1,
CDH15, SAMD9L, COL9A3, AAR2, SLITRK2, OTUB2, CTSD, VAT1L, ITM2C, GPX3, DVL3, MCHR1, TRMT1L, GNA15, TSHR, GEMIN7, DSC1, GSTT2, SERPINB13, MRPL10, PSG7, USH1C, AIM2, RPL36A, SLCO5A1,
ST3GAL1, MAPRE2, CLASP2, RCC1L, PARP9, FBRSL1, SLC25A28, P2RX1, SLC8A1, INPP5K, CKAP2, MAB21L2, LAPTM5, COCH, PLEKHA5, UBQLNL, TMEM214, STK4, ADGRG7, ETV3L, SYPL2, PLA2G4F, COG6, CLIC4, GBA2,
BEND4, KIF13B, KCNJ5, SFTPA2, FLII, TNFSF13, SLC16A2, STXBP5, SOX13, CRX, SIGLEC1, FAM222B, SPOUT1, TFR2, TMPRSS3, GSTT2B, TNFSF12-TNFSF13, SMIM9, TTN, SLC2A5, NOL3, GAA, KATNB1, MOG, CALM3,
CARHSP1, TPD52, INTS5, ARMC8, XRCC3, UBE2N, TRIM35, PSG4, INCA1, PRR23A, PIDD1, ZNF470, OOSP2, PRR5L, GRINA, LYRM7, ZBTB3, SNX30, QSOX1, ARHGAP4, PGLYRP3, PIK3R2, CD84, SPTBN1, HSF4,
TMEM150C, CCNL2, TRIM5, TAF9B, TMEM196, CORO6, RASSF8, IL2RA, CDH24, GLRX, WFDC6, NTAQ1, ACKR2, ZNF629, LSAMP, LDLRAD1, BTBD9, CD300C, SLC36A4, UBE2D4, WLS, TTC23, CLDN18, KASH5, CYFIP1,
CARF, AKT1, LCN15, PRKG2, REG4, SYN1, AFDN, TRIM46, CDC42, SLC35E3, TSLIG3A, GPNMB, SRGAP2, SH3BP2, TUBGCP3, HIF1AN, TRAPPC1, SNAPC3, CSRNP2, RBM15B, GJA5, GNB3, SOX5, ZDHHC23, CHST15,
IL18R1, ZNF80, KCNA4, MS4A3, NFATC3, CA14, UBR2, ADAMTS17, SHISA7, EXD2, KIR2DL4, TMBIM1, STX6, DIRAS1, FRY, PLSCR1, SLC25A53, RPH3AL, GRB2, RUNX1, GALM, TTC28, LRRC32, SOWAHC, AR,
SETBP1, MTUS2, PGLYRP4, CD40LG, CHRNG, ANO5, ZFYVE27, FAM161B, CNTN2, PPL, ARL3, PSG8, NEURL1B, RAPH1, DNAJA3, RTL5, TSPAN5, EIF2AK1, AICDA, JAG2, HK2, IDE, RBL1, HEY2, FEM1C,
NABP2, LINC01205, SMCO4, DCAF4L2, RELA, ZNF440, MADD, CARD18, ENPP5, GLYAT, HSP90AA1, AKAP6, EHBP1, CSN3, FOXI1, APOBEC4, AKR1C2, IFI44L, ELMO1, PTPRO, CCDC126, UBXN7, TLN2, AGPAT3, LHX2,
TRIM29, SARNP, PSG1, AEN, PARP11, NOTCH4, CBFA2T2, FNDC9, HERC5, CTDNEP1, DSC2, AKR1C1, SUMF1, MAFB, EIF4EBP2, TNF, RAB7A, SGCZ, TMEM35A, ANKRD12, NUTM2D, TMEM218, TNFAIP1, DOCK3, CCSER1,
RABL3, CPSF2, KYAT1, ZKSCAN3, ACOT2, ZNF251, PCDHA1, MAT2A, NCAN, CCSER2, RIMS4, PCDHA2, ACOT1, PCDHA6, PCDHA7, ATOSA, MTCL2, SUB1, SF3B3, TM9SF1, LRRC8C, PCDHA9, PCDHA8, PCDHA3, PAFAH1B2,
PCDHA5, GJA1, PCDHA4, PLEKHG2, ZNF2, ABL2, CCDC174, KLHL17, YWHAZ, NUP62, COMMD2, ARHGAP40, SHB, ZIM3, USP6NL, AVPR2, SIRPB1, TBR1, ZNF605, PCDHAC2, VGLL3, PCDHAC1, RITA1, KLHDC1, EDEM1,
ENSA, USP10, VTI1A, SERP2, SYNGR1, PCDHA12, DCX, WDR7, PCDHA13, PCDHA11, PCDHA10, ANKRD54, RICTOR, SSR1, PTPN13, TMED5, PLEKHA8, KIDINS220, ADGRG1, DCAF7, FBXO45, RAB6C, HCN4, FIGNL2, LHX3,
APP, CKM, ZNF384, BTN2A2, SLK, CDSN, LYRM9, C10orf62, POLM, TPMT, RAB6D, PTBP2, GNG12, GLUD1, RRAS2, DCANP1, MAGEA9, DIO1, CFLAR, CD300LD-AS1, ATAD3C, CENPN, CLCN6, HAUS3, MAGEA9B,
RNPEPL1, C1orf216, MRPL45, DPF2, AAK1, IGHMBP2, RBM6, YIPF3, CHRNB4, ZNF333, KIF3C, ITPR2, CREBRF, PPARA, SUCLG2, CHST5, CYP27C1, SCRN3, ADAMTS2, ZNF569, GPR55, ITGAM, PPTC7, RMDN3, MAP2K6,
TCHHL1, UBXN2A, CXCL9, PEX19, MX2, RTN4R, LZTFL1, RAB6A, GLUD2, PANK3, CRNKL1, RAB3D, RNF8, ITGB3, METTL25B, TKTL2, SLC17A7, ZNF37A, FNBP1, JUP, HLA-E, DLG2, MPIG6B, STRA13, OAS2,
PRKACB, NTRK3, SPATS2, NPNT, UGT3A2, CXCL16, NDFIP1, ABHD17B, FPGT, CKAP2L, KLHL29, COG1, MAPK13, PSMD9, SOX9, TIGAR, PNP, PPP2R5C, GMPR, UTY, SHISAL1, C3orf70, TDRD1, HRH4, GLRA4,
INO80D, FCN3, KANK2, NOS1AP, USP22, C9orf57, GOSR2, CMYA5, OAS3, HDX, HPS4, FAM234B, GCNT2, ETNK2, ANO2, ITPRIP, SLAMF6, HOPX, MOB3B, KRTAP5-4, MLLT11, MGRN1, GNPDA1, NAIP, ARL2BP,
CDC20B, TAF5L, MIS18BP1, MLXIP, CNGA3, RNF20, PAK2, KCNJ16, LRFN5, MUCL3, TMEM233, WDR91, SMIM43, TMCC3, MAU2, CHRNA5, ADAM22, TTC5, PLBD2

Gene list: hsa-miR-185
Link: http://www.targetscan.org/cgi-bin/targetscan/vert_70/targetscan.cgi?mirg=hsa-miR-185
